# GO0007026 negative regulation of microtubule depolymerization

Organism: Homo sapiens
Source: miEAA, miRWalk GO mature

microRNAs (39):
- hsa-let-7b-5p
- hsa-let-7e-5p
- hsa-miR-106a-5p
- hsa-miR-106b-5p
- hsa-miR-124-3p
- hsa-miR-130b-3p
- hsa-miR-132-3p
- hsa-miR-135a-5p
- hsa-miR-135b-5p
- hsa-miR-148a-3p
- hsa-miR-155-5p
- hsa-miR-16-5p
- hsa-miR-181a-5p
- hsa-miR-186-5p
- hsa-miR-192-5p
- hsa-miR-19b-3p
- hsa-miR-21-5p
- hsa-miR-210-3p
- hsa-miR-215-5p
- hsa-miR-222-3p
- hsa-miR-25-3p
- hsa-miR-27a-3p
- hsa-miR-30d-5p
- hsa-mir-31
- hsa-miR-320a-3p
- hsa-miR-328-3p
- hsa-miR-335-5p
- hsa-miR-34a-5p
- hsa-miR-375-3p
- hsa-miR-423-3p
- hsa-miR-433-3p
- hsa-miR-455-3p
- hsa-miR-615-3p
- hsa-miR-7-5p
- hsa-miR-744-5p
- hsa-miR-877-3p
- hsa-miR-9-5p
- hsa-miR-92a-3p
- hsa-miR-96-5p
